Organism: Mus musculus (genes given as human orthologs)
Source: Harmonizome dataset Allen Brain Atlas Adult Mouse Brain Tissue Gene Expression Profiles
Set type: tissue
Association: gene-tissue associations by differential expression of gene across tissues
Measurement: gene expression by in situ hybridization

High expression (429):
GJC1, ADARB2, FRYL, LEF1, SLC35E2B, MYO5A, CRYBB3, ABHD12B, TMEM131, PEAK1, CEND1, MB21D2, IFNB1, FHDC1, EXTL3, IRAG1, PTPN4, EML3, RAMP3, BMERB1, LHFPL6, SH3D19, RORA, ERO1B, SECISBP2L,
PLEKHG1, KCNC2, SOCS6, PRKCD, SAMD5, CRYBG1, MCU, SYT9, ADARB1, NSMF, PPP4R4, UROS, RAB37, CLMN, SPTLC2, LRTM2, GPR12, GRM1, PPARD, RHOU, AFAP1, GABRB2, PTPN3, CHRNA4, GSS,
CCDC136, EML1, IAH1, IGF1R, SYNJ2, EPO, KDM3B, PPP2R5D, GLIPR2, AMOTL1, SHC3, GDF11, CACNA1C, ZMAT4, FRAS1, ZNF804A, THEMIS, GDPD5, EHBP1, CNTN4, VANGL1, TAFA4, HEXIM1, TLCD4, GLRX2,
PALM2AKAP2, ESYT2, OLR1, GABRA4, FLNB, TBC1D25, BOK, PDP1, DDAH1, TSPAN14, RAB3C, LAMP2, TLN2, IYD, RAB4A, KLHL11, F2R, PLGRKT, ANAPC7, FAM110B, AVPI1, ADGRA1, NDUFA10, APBB2, ATF4,
XYLT2, IRS2, SHISAL1, DEPDC5, NTNG1, MYO5C, PLCB4, RTTN, RGS16, BOD1L1, MEFV, KHDC4, SCUBE2, INPP4B, OGG1, PCP4, TTLL7, SLC25A37, ADAMTS19, CAPN10, RNF220, OSBPL5, NEK1, HRH3, ELMO1,
TP63, IFT57, LRRTM1, MRGBP, MIEF2, SLITRK6, FAR2, TTC19, RASL11A, B4GALT5, GBE1, PDZD8, ARL3, GABRD, NIN, MRPS28, ANKRD34C, PRKCH, ADAMTS15, ABCA9, SNAPC5, C11orf87, NCBP3, KCNJ12, AKR1E2,
CCDC134, ARL5C, CDYL, SEPTIN10, PAXX, AKR1C4, GABBR2, RRAD, MYO1B, RBMS1, DNAAF19, NRIP3, WRAP73, ATP11C, GRK3, CD3D, SLC11A1, TNNT1, RHOB, FAM20C, MEDAG, RBFOX1, PHKA2, HR, GTF2IRD1,
GGT7, TEKT5, INPP5A, KCNQ3, GALNT17, ARSA, TMEM163, ZDHHC22, SASH1, MEGF9, GPC1, ORC2, MGST2, CTNNBIP1, NOPCHAP1, OGFRL1, SIAH1, YBEY, MICAL2, L1CAM, AGFG1, OAS2, SCAI, PCDHA1, ATP5F1D,
PTPN7, ATP1B1, MIF4GD, VWC2, MGST3, EVA1B, RSPO1, CYP46A1, RORB, TRPM6, CACNA1G, PGK1, PCDHA5, PMVK, TMEM258, RRP9, CHRNB2, MYH13, ATP10A, PHLPP1, SERGEF, ZDHHC11, HOMER2, ADGRF5, POU5F2,
NUP37, GRID2IP, CNKSR3, CREG1, NT5DC3, ZFAND6, PRKG2, TAGAP, CBX4, CTNND1, GKN2, CWH43, TAS2R13, REPS2, CTNNB1, ZBTB38, LMNTD2, GPR4, CENPC, TCF7L2, GSTO2, TIAM1, RIMS3, CLVS1, SHC1,
IQCE, ATP2A2, MARCO, CDKL5, CACNB2, NRL, AKAP10, PAX1, OSBPL3, OPN3, OXSR1, ZAP70, SDK2, DNAI1, PALS2, MTMR7, DLGAP4, SPTAN1, RASGEF1B, SCN2B, RCAN2, PSTPIP1, DCLK2, SERBP1, BLTP3B,
CLPX, RIT1, RAP1GDS1, ZFAT, KCNJ9, LYPD8, GRK5, CACNG5, NCEH1, ARHGAP28, ST6GALNAC1, RASSF3, SIK3, PHACTR4, PAQR8, FIGN, ENTREP1, VSIG8, NADK2, SRXN1, ENAH, GALNT9, SETD7, NSMCE2, WFDC9,
FABP1, TSG101, TSPAN33, ZNF579, SAYSD1, SLITRK3, SLC1A1, VCF1, SLC23A2, TMPRSS3, STARD6, RELL1, ZNF585A, SHOX2, FBXO9, TAF1, DRD3, FZD6, HYCC2, TFEB, ENDOU, RHOC, NANOS3, KRT18, GRB14,
TEX56P, SHANK3, CDAN1, PROX1, TTC5, RGS8, CAMK1D, SUB1, KITLG, PCCB, MANBA, FADS6, MOSPD2, TMEM150A, ARSJ, DGKI, RCSD1, SPOCK3, IL15RA, DIXDC1, ALPI, UNC80, KCNA4, PRSS37, GZMA,
POLR1E, WNK2, OR14J1, KCNIP4, GPAT2, COL6A6, HDAC9, IL1RAP, SMAD1, RNF145, PDE7B, PKD2, ARL14EP, ACAD11, AWAT2, RETREG1, SNX29, PTGER3, SLC17A6, LYPD6, IRF8, COMT, OR4E2, FGD3, NCAPD3,
HESX1, MRPS9, EPHA1, REV1, MCCC2, NFE2L3, TBC1D14, CLMB, IFT122, UFL1, WRN, CNNM1, DDHD1, OR4C3, GPR153, TUBGCP5, GOT2, OPLAH, CHST11, SLC29A1, CETN1, SMIM20, PRELID1, GRK1, RIMS2,
APIP, MINDY2, BMAL1, HENMT1, HMMR, SYT7, ZRANB1, TEKTL1, PPP1R9B, NIPSNAP2, CATSPERZ, MCUB, LRRN2, POLB, MRPL51, EPN3, NR2F1, CENPK, ADAM11, DUS4L, CCM2, NDOR1, RHOBTB3, SLC45A1, ARID5A,
GBA2, TFCP2L1, FEZ2, MLF2

Low expression (244):
GRXCR2, CPA1, RBMX2, LYSMD3, MCEMP1, MAML3, NEU2, PABPC4, PDZRN3, PAX9, LAIR1, SLC5A11, GCNT2, ASPHD2, DET1, SYN3, MTHFD2, SSBP2, EPB41L1, GPR85, SPEF2, AFDN, OOSP2, ZG16, NSMCE1,
ERP29, PENK, PARM1, COQ4, SFRP1, PPM1D, STX19, RYR2, NME8, GMDS, BRD8, BEST2, ARHGAP33, PTBP3, MED9, SERPINI1, CCL1, NGEF, SRGAP3, COL6A1, ZFYVE26, WSCD2, SLC9A9, PGGHG, RABL3,
TSR3, FIGNL1, RPS12, SCGB3A1, RWDD2B, FBN1, KLHL31, GLYCTK, SLA, MAP4K1, MARCHF1, LSM2, ACTR3, LYSET, STKLD1, GORASP1, SLC26A8, CRIPTO, GOLGA7B, BRICD5, PPP1R3B, CNR1, PPP1R7, TRPC5, RAPGEF4,
GARIN5A, CACYBP, FOSL2, CCDC171, RPS19, TRIQK, KCNC4, MLC1, CHMP2A, POLD2, TAP2, NEURL1, CFI, CD96, PHYHIPL, PKP3, SOAT2, PFKFB4, ADAM33, TAS2R7, EML5, VPS26B, FSCN3, TMEM117, TTLL4,
NUDT22, RGS10, ITFG1, GASK1B, SMG5, LHX4, PTPRU, OR2T8, DCBLD1, NDST4, PLA2G2C, DHRS7, CHST15, MPP4, BCAS2, PDE1C, SCG3, LIPH, PFKFB3, GPR87, ATP8A1, C1orf21, FUNDC1, AKR1C3, B4GALT6,
GTF2A2, ACKR1, HSPA14, NUFIP1, GFPT2, RCAN1, MPO, TMPRSS6, PRSS12, MAP2K1, SSH2, VAMP4, CYGB, MRGPRX3, ARL5B, ZSWIM3, P3H1, RHCG, NDST3, DMBX1, STX1B, ACTL7B, BTK, C12orf43, DNASE2,
ADGRL2, TGM6, DGKD, SOCS5, LAMTOR1, GTF2H2, SLC14A2, HCN1, MMP21, WASHC1, TMEM109, MCM3AP, SLC22A13, ERCC6L, MTBP, MAPRE1, GLDN, TAS2R40, SPNS2, IQSEC3, CACNA1E, DPAGT1, CTDSPL, GSE1, ITIH1,
ATP13A3, SLC9B1, GMIP, H3C15, FASLG, GMFB, PARP9, PSD, TRAM2, NEK2, CBLC, TMEM128, USB1, PSMD12, FREM2, CTSK, ZDHHC13, LDOC1, ITPKC, FXYD6, TMEM52B, NRAP, CNGA2, CCL22, RADIL,
PPP1R14D, PLCXD3, BCL2L10, BIK, LCLAT1, UBR1, INTS7, HPCA, GBA1, RBM4B, SORL1, LYZL4, PKIG, NCAM2, CCDC178, COX16, LAMP5, MAGEH1, DLG1, DEGS2, TRERF1, ZBTB39, SLC9A6, DSCAM, KCNV2,
CROCC, ERAP1, PID1, NPTX1, PRMT9, ACAT2, NEGR1, INHBC, LIPF, RELN, SLC27A2, BBS10, STK40, SLC19A2, RHOQ, DEF6, SDR42E1, C1GALT1, HARS1

Set: intermediate stratum of DTTh
